# CTCF 26484167 Chip-Seq Bcells Mouse

Organism: Mus musculus
Source: Enrichr library ChEA 2022
Set type: target genes near binding peaks of a transcription factor in ChIP experiments
Resource: https://maayanlab.cloud/chea3/

Genes (1521):
Aaas, Aadat, Aanat, Abca1, Abca2, Abca3, Abcb8, Abcc5, Abcc8, Abi1, Ablim2, Abr, Abt1, Abtb2, Acadvl, Acbd4, Acbd5, Ache, Acin1, Ccr10, Acox2, Acp5, Acrbp, Acss2, Adam10,
Adam8, Adamts16, Adamts18, Adamts8, Adamtsl4, Adamtsl5, Adap1, Adar, Adat1, Adck5, Adcy4, Adm, Adora2a, Adprhl1, Adra2b, Adrm1, Adsl, Afmid, Aftph, Agfg1, Agmat, Ahr, Ahsa1, Aifm3, Aipl1,
Aire, Ak1, Akap14, Akt1, Alcam, Aldh18a1, Aldh1l2, Aldh5a1, Alg10, Alg14, Alg8, Alk, Alkbh6, Alkbh7, Allc, Alms1, Alox5ap, Aloxe3, Alpi, Als2, Amdhd1, Amh, Amhr2, Amn, Amz2,
Anapc16, Angptl2, Angptl6, Ankrd13b, Ankrd17, Ankrd2, Ankrd35, Ankrd39, Ankrd40, Ano6, Aox1, Ap1b1, Ap1m2, Ap3m1, Ap3m2, Ap4e1, Apba1, Apeh, Aplf, Apobec1, Apobec2, Apoe, Apold1, Appl1, Aqp7,
Arf1, Arfgap1, Arhgap22, Arhgap30, Arhgap9, Arhgdia, Arhgef17, Arid2, Arid3a, Arid5a, Arl5c, Armc7, Armc9, Arpc1b, Arpc3, Arpc5, Arrb2, Arrdc2, Asb4, Asb6, Asf1b, Asl, Asnsd1, Ass1, Astl,
Asxl2, Atad1, Atad3a, Atad5, Atf1, Atg16l1, Atoh8, Atp1b1, Atp2c1, Atp6v0e2, Atp6v1g3, Atp9a, Atxn1, Atxn1l, Atxn7l3, Aup1, Azin1, B3gnt7, B4galnt1, B4galnt3, B4galt7, B9d1, Bak1, Bambi, Batf,
Batf3, Baz1b, Baz2a, Bcas2, Bcl2, Bcl2l11, Bcl2l15, Bcl6, Bcr, Bdh1, Becn1, Bend3, Bhlha9, Bhlhe23, Bicd2, Birc5, Blvrb, Bmp2, Bmp6, Bpi, Bptf, Brca2, Btbd16, Btbd2, Btn1a1,
Btnl9, Bub1, Bysl, C1qtnf6, C1qtnf9, Cab39, Cabin1, Cabyr, Cacna1i, Cacnb3, Cacng5, Cacybp, Calca, Calcoco2, Calm1, Camk4, Capn11, Capn7, Card11, Card6, Carhsp1, Caskin2, Casp8ap2, Casq1, Catsper1,
Cblc, Cbx2, Cby1, Ccdc124, Ccdc138, Ccdc42, Ccdc51, Ccdc6, Ccdc88c, Ccdc97, Ccin, Ccl1, Ccl7, Ccnd1, Ccnd2, Cct4, Cct6b, Cd164, Cd300lg, Cd52, Cd6, Cdc14a, Cdc14b, Cdc26, Cdc42bpg,
Cdc42ep4, Cdc6, Cdh10, Cdh12, Cdh23, Cdh24, Cdipt, Cdk17, Cdk18, Cdk19, Cdk5rap1, Cdk5rap3, Cdk9, Cdkal1, Cdkl4, Cdkn2b, Cds2, Ceacam1, Ceacam19, Cebpd, Cebpe, Celf5, Cep164, Cfd, Cgnl1,
Cgref1, Chac2, Chadl, Chd9, Chek2, Chmp7, Chpf, Chrdl2, Chrna3, Chrnb4, Chrnd, Chst1, Cib3, Cideb, Cimip2b, Cirbp, Cish, Cited2, Ciz1, Cklf, Clcc1, Cldn15, Clec4g, Cltb, Clu,
Cmtm5, Cndp2, Cnih4, Cnn1, Cnn2, Cnnm3, Cnr2, Coasy, Cog1, Coil, Col12a1, Col13a1, Col14a1, Col1a1, Col3a1, Col6a1, Col9a2, Comtd1, Cops2, Coq2, Coro2a, Cotl1, Cox17, Cox5a, Cox6a1,
Cox6a2, Cox7a1, Cox7b2, Cplx2, Cpsf1, Cr1l, Cripto, Crocc, Crtac1, Cryba2, Cryz, Cs, Csdc2, Csf3, Csgalnact1, Csk, Cspp1, Cst6, Ctdsp1, Ctnnbip1, Ctrl, Ctsg, Ctso, Cutc, Cux2,
Cwf19l2, Cxcl17, Cxcr1, Cxcr4, Cxcr6, Cyb561d1, Cybrd1, Cyp17a1, Cyp27a1, Cyp46a1, Cyth4, D2hgdh, Dazap2, Dazl, Dbnl, Dcaf11, Dcbld1, Dctn2, Ddah2, Ddit4, Ddo, Ddt, Ddx11, Ddx18, Ddx23,
Ddx28, Decr2, Def6, Cr2, Dennd3, Dennd4b, Denr, Depdc1b, Dera, Dgcr6, Dgka, Dgkd, Dhrs1, Dhrs3, Dhrs4, Dhx16, Dhx34, Dhx57, Dhx58, Dhx8, Dhx9, Dip2a, Diras1, Dkk4, Dlgap4,
Dll3, Dlx3, Dmc1, Dmkn, Dmwd, Dnajb2, Dnajb5, Dnajb9, Dnajc22, Dnajc25, Dnajc27, Dnajc5, Dnase1l3, Dner, Dnpep, Dock5, Dock9, Dot1l, Dpagt1, Dpf1, Drc10, Drc2, Dtx1, Dtx3l, Dusp12,
DUSP13, Dusp14, Dync1h1, Echdc1, Edar, Edn1, Eef1a2, Eef2, Eeig2, Efcab9, Efhb, Efna4, Egfl8, Egln3, Egr1, Egr2, Egr4, Ehhadh, Eif2ak1, Eif2b5, Eif2d, Eif3f, Eif3g, Eif5a, Elane,
Elf3, Elf4, Elf5, Elmo1, Eln, Elovl3, Elovl4, Emilin1, Emilin2, Eml2, Emp3, Enpp5, Epc1, Epha4, Epm2a, Epn2, Erap1, Erbb3, Ercc8, Erh, Ermn, Esr2, Etfdh, Ets2, Etv2,
Evx2, Exosc2, Exosc4, Exosc8, Ext2, Extl3, Eya3, Fadd, Faf2, Fam161a, Fam167b, Fam43a, Fam98b, Fancc, Fanci, Fbl, Fbln5, Fbp2, Fbxl15, Fbxl19, Fbxl6, Fbxo33, Fbxo43, Fbxo47, Fbxo7,
Fcho2, Fchsd2, Fdx1, Fem1a, Ffar1, Fgd6, Fgf17, Fgf18, Fgfbp3, Fibp, Fig4, Fignl1, Fjx1, Fkbp2, Fkbp6, Flna, Flot2, Flrt1, Flywch1, Fmc1, Fmo2, Fnbp1, Fndc5, Foxa1, Foxd1,
Foxh1, Foxi3, Foxj1, Foxo6, Fpr3, Fuca1, Fut2, Fxr2, Fxyd3, Gaa, Gab2, Gab3, Gabpb2, Gabrr3, Gad1, Gadd45b, Gadd45g, Galp, Gas2l1, Gbp2, Gbp5, Gbx1, Gcc2, Rgs16, Gdf15,
Gdf2, Gdf6, Gfi1b, Ggnbp2, Ggt5, Ggt7, Gimap8, Gipc3, Gja3, Gjc2, Gli1, Glipr1l1, Glipr2, Glod5, Glp2r, Glyctk, Gmeb1, Gna15, Gnai2, Gng7, Gnpda1, Gnptab, Golga2, Golt1a, Gopc,
Gorasp2, Gosr1, Gosr2, Gpaa1, Gpc1, Gpd1, Gpnmb, Gpr107, Gpr153, Gpr160, Gpr3, Gpr4, Gpr84, Gprc5b, Gpx8, Grina, Grk5, Grm6, Grn, Grpel1, Grtp1, Gse1, Gsta4, Gstt2, Gtf2ird2,
Gtf3c5, Gtf3c6, Gtpbp4, Guca1b, Gypa, H6pd, Hapln2, Hbq1a, Hcrt, Ppox, Hcrtr1, Hdac1, Hemk1, Hes7, Hic1, Hif1an, Hif3a, Hip1, Hivep2, Hjurp, Hmg20b, Hnrnpa0, Hnrnph1, Hnrnpul1, Homez, Hook2,
Hoxa7, Hoxb8, Hoxc10, Hoxc5, Hoxc8, Hoxd8, Hrh3, Hs1bp3, Hs3st3b1, Hs6st1, Hsd17b6, Hsd3b7, Hspa1b, Hspb9, Huwe1, Hyal2, Iah1, Icam1, Idua, Iffo2, Ifi30, Ifi35, Ifit2, Ifitm3, Ifna13,
Ifna2, Ifna4, Ifna6, Ifng, Ift122, Ift38, Igfbp1, Igfbp3, Igfbp4, Igfbp6, Igsf6, Igsf8, Ihh, Ikzf2, Il17b, Il17rc, Il27ra, Il3, Ilf3, Inca1, Ing5, Ino80d, Inpp5k, Ints7, Ip6k3,
Ipo9, Iqub, Irak3, Irf2, Irf7, Irf9, Irgq, Irs1, Isl1, Itga10, Itm2c, Itpk1, Itpka, Jag2, Jagn1, Jak2, Jam2, Jsrp1, Jun, Kcna7, Kcnc4, Kcng3, Kcnh1, Kcnk13, Kcnk6,
Kctd11, Kctd12, Kctd15, Kctd16, Kctd18, Kctd6, Keap1, Khk, Kidins220, Kif1b, Kif20b, Kif23, Kif26a, Kif26b, Kifc1, Kifc2, Kifc3, Klc2, Klf10, Klf16, Klhdc10, Klhdc9, Klhl11, Klhl22, Klhl24,
Klk4, Mafa, Krabd3, L3mbtl2, L3mbtl3, Lamc3, Laptm4b, Lcn12, Nrl, Lctl, Lefty2, Letm2, Letmd1, Lgals7, Lgals8, Lgr6, Limd1, Limd2, Lin7a, Litaf, Llgl1, Lmbrd1, Lmnb1, Lmx1b, Lox,
Loxhd1, Lrch1, Lrg1, Lrp1, Lrp8, Lrrc15, Lrrc24, Lrrn3, Lsm2, Lsm4, Lsr, Ltb4r2, Ltbp2, Ly9, Lyrm7, Lztr1, Mad2l1, Madcam1, Mafb, Maged1, Man1c1, Man2a1, Map1lc3b, Map4k2, Map4k5,
Mapk9, Mapkbp1, Ebf3, Marcks, Marveld1, Matn4, Maz, Mc5r, Mcat, Mcph1, Mdk, Mdm2, Med11, Med13, Med22, Med4, Memo1, Men1, Mettl13, Mettl5, Mfsd6l, Mgat5, Mgat5b, Mgst3, Midn,
Mif4gd, Mipol1, Mlst8, Mnd1, Mnt, Moap1, Mocs1, Mon1a, Morf4l1, Morf4l2, Mpnd, Mrgprg, Mrm1, Mrpl16, Mrpl20, Mrpl30, Mrpl39, Mrpl4, Mrpl52, Mrpl53, Mrps10, Mrps14, Mrps16, Mrps2, Mrps23,
Msh3, Msh4, Msra, Msrb2, Mtfmt, Mthfs, Mtmr9, Mtrf1, Mtrf1l, Mtus1, Muc1, Mustn1, Mxd1, Mxd3, Myb, Mybl1, Mybpc2, Mybph, Myh3, Myh4, Myl6, Mylk2, Mylk4, Myo1d, Myo1g,
Myo3b, Myocd, Myod1, Myof, Myoz1, N4bp2l2, Naa20, Naa35, Naglu, Nagpa, Narf, Ncan, Ncapg, Ncaph2, Ncln, Ndor1, Ndst1, Ndst2, Ndufa6, Ndufa7, Ndufab1, Ndufaf3, Ndufc1, Ndufv3, Necap2,
Nedd9, Nefh, Neil2, Nek10, Nek7, Nek8, Nek9, Nes, Nfatc1, Nfil3, Nfkb2, Nfkbia, Nfx1, Ngdn, Ngfr, Nhej1, Nherf1, Nherf4, Nhlrc1, Nipal1, Nipbl, Nit2, Nkiras2, Nme1, Nms,
Nmur1, Nod1, Nol11, Nol12, Myc, Nos2, Notum, Noxa1, Npdc1, Npff, Npl, Npm3, Nptn, Nptx1, Nr2c1, Nr4a3, Tec, Nrip1, Nrn1l, Nrp2, Nsg2, Nsun5, Nsun7, Nt5m, Ntn5, Ntrk1,
Nuak1, Nuak2, Nudt17, Nudt19, Nuf2, Nup133, Nup50, Nup98, Nus1, Nxn, Nxph4, Oas2, Ocm, Olfm1, Opn5, Orai1, Os9, Osr2, Otos, Ovca2, Oxt, P2rx1, Padi6, Pak4, Palm,
Parp14, Parp3, Pate4, Patz1, Pax2, Pcbd2, Pcdh1, Pcdh12, Pcdh17, Pcdha6, Pcdhb3, Pcdhgb7, Pcp4, Pdcd2l, Pde12, Pde4c, Pde4dip, Pdhb, Pdk2, Pdlim7, Pdrg1, Pdxk, Pdxp, Pdzk1ip1, Penk,
Pepf, Pex10, Pex26, Pex5, Pex7, Pfas, Pfkfb3, Pfkm, Pfn3, Pgam1, Pgap1, Phlda1, Phlpp1, Pigh, Pigv, Pik3ap1, Pik3r1, Pik3r5, Pim1, Pip5k1c, Pip5kl1, Pitpnm1, Pkn3, Pla2g10, Plaa,
Plagl1, Plcg1, Plcl1, Plec, Plekhb1, Plekhg2, Plekhg4, Plin3, Plin4, Plk2, Plrg1, Plxna4, Pmm1, Pnkd, Pnpla1, Pofut4, Pola2, Pold3, Pold4, Polq, Polr2a, Rbp7, Polr2h, Polr2j, Polr3k,
Pom121, Pomc, Pou2f2, Ppard, Ppdpf, Ppfia4, Ppp1ca, Ppp1r13l, Ppp1r1b, Ppp2cb, Ppp3r1, Ppp5c, Pprc1, Ppy, Prcc, Prdm1, Prdm9, Prkaca, Prkag1, Prkag3, Prkcd, Prkrip1, Prmt1, Prnd, Prodh2,
Prom2, Prpf18, Prpf38b, Prph, Prr14, Prr5, Prss35, Prss41, Psma1, Psmc3, Psmc6, Psmd11, Psmd2, Psmd3, Psmg2, Psrc1, Pstk, Pstpip2, Ptges2, Ptgr2, Pth2r, Ptma, Ptms, Ptpn18, Ptpn2,
Ptprf, Ptprs, Ptprt, Pttg1, Ptx4, Puf60, Pxn, Pycard, Pycr2, Qtrt1, Rab13, Rab1b, Rab2b, Rab31, Rab33b, Rab3ip, Rabac1, Rabepk, Rabggta, Rac3, Rae1, Ralbp1, Ralgapb, Ramp1, Ramp2,
Rap1gap, Rapgef3, Rapsn, Rarres1, Rasa4, Rasd1, Rasgrp2, Rasl10a, Rassf5, Rbak, Rbm14, Rbm28, Rbm45, Rbm4b, Rcbtb1, Rcc1, Rcor2, Rdh11, Reps1, Retsat, Rev1, Rexo1, Rfc4, Rftn1, Rfx4,
Rgma, Rgs2, Rhbdf2, Rhcg, Rhob, Rhod, Rhof, Rhot1, Rimbp3, Rimkla, Rin1, Ripk1, Rnaseh2b, Rnasel, Rnd2, Rnf126, Rnf135, Rnf139, Rnf14, Rnf169, Rnf181, Rnf215, Rnpepl1, Rph3al, Rpl10a,
Rpl11, Rpl18a, Rpl24, Rpl26, Rpl27, Rpl28, Rpl32, Rpl35, Rpl7l1, Rpp30, Rps13, Rps14, Rps15, Rps19, Rps19bp1, Rps27, Rps29, Rps3a1, Rps4x, Rps6kc1, Rrm2, Rrp1, Rrp9, Rsad1, Rtn4,
Rtn4rl1, Rtn4rl2, Rufy4, Rusc1, Rwdd2a, Rwdd2b, Ryr1, S100a11, S100a14, S100a7a, Cabp1, S100z, S1pr1, S1pr4, Sack1c, Samhd1, Sars2, Scarb2, Scn2b, Sco2, Scpep1, Scpppq1, Scrn2, Scube1, Sdad1,
Sdc3, Sec14l1, Sec14l5, Sec22a, Sec24a, Sec24c, Sell, Sema3b, Sema3g, Sema4c, Senp3, Sertad3, Sesn3, Setbp1, Setd1a, Sf3b2, Sgk3, Sgms2, Sgpl1, Sh2d4a, Sh2d4b, Sh3bp2, Sh3bp5, Sh3gl1, Shf,
Shpk, Siae, Sirt7, Six5, Slc12a3, Slc12a9, Slc16a11, Slc16a14, Slc17a7, Rfc1, Slc1a4, Slc22a14, Slc25a1, Slc25a35, Slc25a37, Slc25a45, Slc26a2, Slc27a4, Slc2a4, Slc30a2, Slc32a1, Slc33a2, Slc35b1, Slc37a1, Slc39a10,
Slc39a14, Slc43a2, Slc48a1, Slc4a9, Slc6a4, Slc6a6, Lat2, Slc9a4, Slc9a8, Slco5a1, Slit3, Slpi, Slurp1, Smarcb1, Smarcc2, Smarcd3, Smc3, Smg7, Smoc1, Smug1, Snai1, Snap29, Snapin, Sncg, Sned1,
Snf8, Snrnp35, Snrpe, Snx11, Snx18, Snx21, Socs1, Sod2, Sohlh1, Sorcs2, Sp110, Spata20, Spdya, Speg, Sphk1, Spns1, Spo11, Spr, Spryd4, Srcin1, Srp9, Srr, Ssbp4, Ssh2, Sstr3,
St3gal1, St8sia4, Stard3, Stat2, Stat6, Stau2, Stc2, Stil, Stk11, Stk31, Stmn1, Ston2, Stox1, Stra8, Strn4, Stxbp2, Stxbp4, Sumo2, Sumo3, Suox, Supt16, Surf4, Syce2, Synj2, Taar9,
Tac4, Taf8, Tanc2, Tap2, Tapbp, Tapt1, Tas1r3, Tatdn1, Tbata, Tbc1d10a, Tbc1d14, Tbc1d4, Tbc1d7, Tbc1d9b, Tbcc, Tbkbp1, Tbl3, Tbrg4, Tcf19, Tcp11, Tctn1, Tctn3, Tecr, Teddm1a, Tekt4,
Tektl1, Tesk2, Tet1, Tex2, Tex22, Tgfb3, Tgfbr1, Thap7, Thbs3, Thumpd2, Tia1, Tigd2, Timeless, Timm22, Timp2, Tjp3, Tlcd1, Tle6, Tlk1, Tlk2, Tlr1, Tmcc2, Tmco1, Tmed4, Tmem101,
Tmem106c, Tmem109, Tmem11, Tmem121, Tmem141, Tmem143, Tmem151b, Tmem163, Tmem167b, Tmem182, Tmem191, Tmem192, Tmem220, Tmem221, Tmem232, Tmem25, Tmem278, Tmem50b, Tmem63a, Tmem67, Tmem79, Tmem87b, Tmem88, Tmem8b, Tmod4,
Tmpo, Tmprss9, Tmtc2, Tmub2, Tnfaip8l2, Tnfrsf13b, Tnfrsf13c, Tnfrsf14, Tnfrsf19, Tnk1, Tnni2, Tnni3, Tnpo1, Tom1l2, Tomm40, Tomm40l, Top1mt, Topbp1, Tor2a, Tph1, Tph2, Tpmt, Tpt1, Traf3, Traf5,
Traf7, Tram1, Trappc3, Trib2, Trib3, Trim31, Trim40, Trim46, Trim58, Trim63, Trim65, Trim69, Trmu, Troap, Trpc4ap, Trpm2, Tsc22d3, Tsen54, Tsfm, Tsga10, Tshr, Tspan32, Tspyl1, Ttc21b, Ttc5,
Ttf2, Ttpal, Ttyh2, Tuba1c, Tulp2, Tulp3, Tyro3, Tysnd1, Tyw2, Uap1l1, Ubac1, Ube2k, Ube2l6, Ube2q1, Ube2t, Ubr5, Uchl3, Uck1, Uhmk1, Unc13d, Unc45a, Unc5cl, Upf3a, Uqcr11, Uqcrc2,
Uqcrh, Urgcp, Usf2, Ush1g, Uso1, Usp24, Usp49, Vars2, Vav1, Vav2, Vegfa, Vim, Vma12, Vmo1, Vps16, Vps26a, Vta1, Vti1a, Vti1b, Wdfy2, Wdr18, Wdr25, Wdr41, Wdr82, Wdr90,
Wfdc1, Whrn, Wif1, Wiz, Wnk1, Wnt3a, Wnt7a, Wnt7b, Wrnip1, Wsb2, Wwox, Wwp2, Xbp1, Xkr5, Xkr6, Xpo1, Xtbd1, Ybx2, Yipf6, Ykt6, Ypel2, Ypel5, Ythdc2, Ywhah, Zar1l,
Zbp1, Zbtb34, Zbtb39, Zc3h10, Zc3h7a, Zc3h7b, Zcchc9, Zdhhc12, Zeb2, Zfp28, Zfp36l2, Zfp90, Zmym2, Zmym6, Znhit3, Zscan10, Zscan20, Zswim7, Zzz3

Study: PMID:26484167
